# PLERIXAFOR

Organism: Homo sapiens
Source: Probes & Drugs

Targets (11):
- CCR2 (C-C motif chemokine receptor 2): cellular pActivity 10.23
- CHRM1 (cholinergic receptor muscarinic 1): biochemical pActivity 6.09
- CHRM2 (cholinergic receptor muscarinic 2): biochemical pActivity 5.99
- MEN1 (menin 1): biochemical pActivity 4.58
- CXCR4 (C-X-C motif chemokine receptor 4): inhibitor, antagonist, partial agonist; biochemical pActivity 6.7; cellular pActivity 6.36; drug target
- CXCL12 (C-X-C motif chemokine ligand 12): biochemical pActivity 8.24; cellular pActivity 6.22
- ACKR3 (atypical chemokine receptor 3): agonist; biochemical pActivity 6.85
- HRH3 (histamine receptor H3): biochemical pActivity 7.54
- KMT2A (lysine methyltransferase 2A): biochemical pActivity 4.58
- BLM (BLM RecQ like helicase): biochemical pActivity 4.4
- ADRA2C (adrenoceptor alpha 2C): biochemical pActivity 5.75
